hyalocyte
Homo sapiens, Harmonizome dataset TISSUES Text-mining Tissue Protein Expression Evidence Scores

A cell occurring in the peripheral part of the vitreous body that may be responsible for production of hyaluronic acid and possibly of collagen. (BRENDA Tissue and Enzyme Source Ontology, BTO_0004271)

Set type: tissue
Association: protein-tissue associations from automated text-mining of biomedical literature
Measurement: association by text-mining

Genes (41):
DPYSL5 TGFB2 OPTC CAPN5 RCVRN COL11A1 RBBP9 AFM HAS2 TGFB1 RBP3 CX3CR1 HVCN1 HAS3 RLBP1 TGFBR2 CD68 TGFB3 MCRIP2 CCN2 AHR PDGFB NID1 GC COL2A1
PLAU SAG PDGFRB PSMC6 COL1A1 CD163 AIF1 DES GFAP NKX2-1 SMAD4 ITGAM SMAD2 ACTB ACTG1 CD44
